Organism: Homo sapiens
Source: Harmonizome dataset HMDB Metabolites of Enzymes
Set type: metabolite
Association: protein-metabolite associations by manual literature curation
Measurement: association by literature curation

Genes (11):
GRIN2C, CALM1, OPRD1, CYP3A4, GRIN2B, GRIN2D, CACNA1A, GRIN2A, OPRM1, MPG, PGM2L1

Gene set: Loperamide
A synthetic piperidine derivative, effective against diarrhoea resulting from gastroenteritis or inflammatory bowel disease. (Chemical Entities of Biological Interest Ontology, CHEBI_6532)
Link: http://www.hmdb.ca/metabolites/HMDB04999
